microRNA set: GALNT3
Species: Homo sapiens
Database: miEAA, NPInter mature

microRNAs (42):
hsa-miR-1183, hsa-miR-1236-3p, hsa-miR-1299, hsa-miR-154-3p, hsa-miR-200b-3p, hsa-miR-200c-3p, hsa-miR-203a-3p, hsa-miR-2113, hsa-miR-218-1-3p, hsa-miR-3065-3p, hsa-miR-30a-3p, hsa-miR-30b-3p, hsa-miR-30c-1-3p, hsa-miR-30d-3p, hsa-miR-30e-3p, hsa-miR-3138, hsa-miR-3148, hsa-miR-329-3p, hsa-miR-335-3p, hsa-miR-34b-3p, hsa-miR-34c-3p, hsa-miR-362-3p, hsa-miR-377-3p, hsa-miR-378a-3p, hsa-miR-378b,
hsa-miR-378c, hsa-miR-422a, hsa-miR-4289, hsa-miR-429, hsa-miR-432-3p, hsa-miR-487a-3p, hsa-miR-499a-3p, hsa-miR-511-5p, hsa-miR-520f-3p, hsa-miR-548o-3p, hsa-miR-556-3p, hsa-miR-603, hsa-miR-636, hsa-miR-875-3p, hsa-miR-890, hsa-miR-9-3p, hsa-miR-944
